# PMC11206888__F7

Organism: Homo sapiens
Source: Harmonizome dataset PFOCR Pathway Figure Associations 2024
Set type: pathway
Association: protein-pathway associations extracted from figures in published literature
Measurement: association by literature curation

Diagram of PI3K–AKT signaling pathway (Pathway Figure Optical Character Recognition, )

Genes (13):
BAD CD19 CD37 EIF4E GAL IRS1 MDM2 MEI1 MTOR MYC PTEN RBL2 TSC2

Study: PMC11206888
Link: https://pfocr.wikipathways.org/figures/PMC11206888__F7.html
